Gene set: rnd2
Organism: Homo sapiens
Source: Harmonizome dataset GeneRIF Biological Term Annotations
Set type: biological term
Association: gene-biological term associations from literature-supported statements describing functions of genes
Measurement: association by literature curation
Rho family GTPase 2. This gene encodes a member of the Rho GTPase family, whose members play a key role in the regulation of actin cytoskeleton organization in response to extracellular growth factors. This particular family member has been implicated in the regulation of neuronal morphology and endosomal trafficking. The gene localizes to chromosome 17 and is the centromeric neighbor of the breast-ovarian cancer susceptibility gene BRCA1. [provided by RefSeq, Jul 2008] (NCBI Entrez Gene Database, 8153)

Genes (4):
- FNBP1 (formin binding protein 1)
- PRAG1 (PEAK1 related, kinase-activating pseudokinase 1)
- RHOA (ras homolog family member A)
- RND2 (Rho family GTPase 2)
